microRNA set: regulation of renal sodium excretion
Species: Homo sapiens
Database: miEAA, miRPathDB GO Biological process mature

microRNAs (1):
hsa-miR-130a-3p
